acyltransferase activity
Gallus gallus, Gene Ontology annotations

Catalysis of the transfer of an acyl group from one compound (donor) to another (acceptor).

Identifier: GO:0016746
Synonyms: transferase activity, transferring acyl groups
Parent terms: is a transferase activity
Child terms with annotated genes: acyltransferase activity, transferring groups other than amino-acyl groups (186); aminoacyltransferase activity (373); acyltransferase activity, acyl groups converted into alkyl on transfer (5); amino acid acyltransferase activity (6)
Aspect: molecular function
Further genes annotated only to more specific terms: 500
Evidence codes: IBA biological aspect of ancestor; IEA electronic annotation

Genes annotated directly (4):
- AGPAT5 (1-acylglycerol-3-phosphate O-acyltransferase 5): enables, IEA; IBA
- LCLAT1 (lysocardiolipin acyltransferase 1): enables, IEA; IBA
- LPGAT1 (lysophosphatidylglycerol acyltransferase 1): enables, IEA; IBA
- MBOAT2 (membrane bound O-acyltransferase domain containing 2): enables, IBA

Genes annotated directly: enables, IEA (60):
- HMGCS2 (3-hydroxy-3-methylglutaryl-CoA synthase 2)
- CROT (carnitine O-octanoyltransferase)
- ACAT1 (acetyl-CoA acetyltransferase 1)
- LPCAT1 (lysophosphatidylcholine acyltransferase 1)
- ZDHHC2 (zinc finger DHHC-type containing 2)
- ZDHHC9 (zinc finger DHHC-type containing 9)
- DLST (dihydrolipoamide S-succinyltransferase)
- DBT (dihydrolipoamide branched chain transacylase E2)
- ACAA2 (acetyl-CoA acyltransferase 2)
- FASN (fatty acid synthase)
- HGSNAT (heparan-alpha-glucosaminide N-acetyltransferase)
- CAPNS2 (calpain small subunit 2)
- CRAT (carnitine O-acetyltransferase)
- ZDHHC4 (zinc finger DHHC-type containing 4)
- CPT1A (carnitine palmitoyltransferase 1A)
- ACAA1 (acetyl-CoA acyltransferase 1)
- ZDHHC1 (zinc finger DHHC-type containing 1)
- ZDHHC6 (zinc finger DHHC-type containing 6)
- CHAT (choline O-acetyltransferase)
- ACAT2 (acetyl-CoA acetyltransferase 2)
- GPAT3 (glycerol-3-phosphate acyltransferase 3)
- ZDHHC7 (zinc finger DHHC-type containing 7)
- GPAT2 (glycerol-3-phosphate acyltransferase 2, mitochondrial)
- GNPAT (glyceronephosphate O-acyltransferase)
- ZDHHC23 (zinc finger DHHC-type containing 23)
- PRR29 (proline rich 29)
- ZDHHC8 (zinc finger DHHC-type containing 8)
- EP300 (E1A binding protein p300)
- ZDHHC17 (zinc finger DHHC-type containing 17)
- ZDHHC22 (zinc finger DHHC-type containing 22)
- ZDHHC15 (zinc finger DHHC-type containing 15)
- AGPAT3 (1-acylglycerol-3-phosphate O-acyltransferase 3)
- CPT2 (carnitine palmitoyltransferase 2)
- TMEM68 (transmembrane protein 68)
- ZDHHC13 (zinc finger DHHC-type containing 13)
- AGPAT1 (1-acylglycerol-3-phosphate O-acyltransferase 1)
- GPAT4 (glycerol-3-phosphate acyltransferase 4)
- AGPAT2 (1-acylglycerol-3-phosphate O-acyltransferase 2)
- AGPAT4 (1-acylglycerol-3-phosphate O-acyltransferase 4)
- LOC100858962 (palmitoyltransferase ZDHHC3-like)
- SCP2 (sterol carrier protein 2)
- ZDHHC12 (zinc finger DHHC-type containing 12)
- ZDHHC20 (zinc finger DHHC-type containing 20)
- OXSM (3-oxoacyl-ACP synthase, mitochondrial)
- DLAT (dihydrolipoamide S-acetyltransferase)
- HADHB (hydroxyacyl-CoA dehydrogenase/3-ketoacyl-CoA thiolase/enoyl-CoA hydratase (trifunctional protein), beta subunit)
- GPAM (glycerol-3-phosphate acyltransferase, mitochondrial)
- ZDHHC16 (zinc finger DHHC-type containing 16)
- PLD4 (phospholipase D family member 4)
- HMGCS1 (3-hydroxy-3-methylglutaryl-CoA synthase 1)
- ZDHHC21 (zinc finger DHHC-type containing 21)
- ZDHHC18 (zinc finger, DHHC-type containing 18)
- ZDHHC5 (zinc finger DHHC-type containing 5)
- AGPAT5L (1-acylglycerol-3-phosphate O-acyltransferase 5 like)
- CRATL (carnitine O-acetyltransferase like)
- PDHX (pyruvate dehydrogenase complex component X)
- LOC421125 (transmembrane protein 68-like)
- LOC420486 (mycocerosic acid synthase-like)
- ZDHHC3 (zinc finger DHHC-type containing 3)
- PIGW (phosphatidylinositol glycan anchor biosynthesis class W)
